# Colon - Plasma cells (cell type enriched in tissue)

Organism: Homo sapiens
Source: Human Protein Atlas

Genes (108):
FCRL5, IGHA1, IGHA2, IGHD, IGHG1, IGHG2, IGHG3, IGHG4, IGHJ2, IGHJ3, IGHJ4, IGHJ5, IGHJ6, IGHM, IGHV1-18, IGHV1-2, IGHV1-24, IGHV1-3, IGHV1-46, IGHV1-69D, IGHV2-26, IGHV2-5, IGHV2-70, IGHV3-11, IGHV3-15,
IGHV3-20, IGHV3-21, IGHV3-23, IGHV3-30, IGHV3-33, IGHV3-43, IGHV3-48, IGHV3-49, IGHV3-53, IGHV3-64, IGHV3-64D, IGHV3-66, IGHV3-7, IGHV3-74, IGHV4-28, IGHV4-30-2, IGHV4-34, IGHV4-39, IGHV4-4, IGHV4-59, IGHV5-10-1, IGHV5-51, IGHV6-1, IGKC, IGKJ1,
IGKJ2, IGKJ3, IGKJ4, IGKV1-12, IGKV1-16, IGKV1-17, IGKV1-27, IGKV1-33, IGKV1-39, IGKV1-5, IGKV1-6, IGKV1-8, IGKV1-9, IGKV1D-16, IGKV1D-39, IGKV2-24, IGKV2-28, IGKV2-30, IGKV2D-28, IGKV2D-29, IGKV3-11, IGKV3-15, IGKV3-20, IGKV3-7, IGKV3D-11,
IGKV3D-20, IGKV4-1, IGKV6-21, IGLC1, IGLC2, IGLC3, IGLC7, IGLJ1, IGLJ2, IGLJ3, IGLV1-40, IGLV1-44, IGLV1-47, IGLV1-51, IGLV2-11, IGLV2-14, IGLV2-23, IGLV2-8, IGLV3-1, IGLV3-10, IGLV3-19, IGLV3-21, IGLV3-25, IGLV3-27, IGLV3-9,
IGLV4-69, IGLV5-45, IGLV6-57, IGLV7-43, IGLV7-46, IGLV8-61, JCHAIN, MZB1
